# PD229891

Organism: Homo sapiens
Source: Probes & Drugs

Targets (6):
- HSF1 (heat shock transcription factor 1): cellular pActivity 5.4
- KMT2A (lysine methyltransferase 2A): biochemical pActivity 4.4
- MITF (melanocyte inducing transcription factor): cellular pActivity 5.05
- PAX8 (paired box 8): cellular pActivity 5.05
- RORC (RAR related orphan receptor C): biochemical pActivity 5.22
- TGR: biochemical pActivity 5.0
